O-acetylhomoserine aminocarboxypropyltransferase activity
Aspergillus nidulans FGSC A4, Gene Ontology annotations

Catalysis of the reaction: O-acetyl-L-homoserine + methanethiol = L-methionine + acetate. Also reacts with other thiols and H2S, producing homocysteine or thioethers.

Identifier: GO:0003961
Synonyms: L-methionine anabolism, direct, from O-acetyl-L-homoserine; L-methionine biosynthetic process, direct, from O-acetyl-L-homoserine; L-methionine formation, direct, from O-acetyl-L-homoserine; L-methionine synthesis, direct, from O-acetyl-L-homoserine; methionine biosynthetic process, direct, from O-acetyl-L-homoserine; O-acetylhomoserine (thiol)-lyase activity
Parent terms: is a transferase activity, transferring alkyl or aryl (other than methyl) groups
Child terms with annotated genes: O-acetylhomoserine sulfhydrylase activity (1)
Aspect: molecular function
Evidence codes: EXP inferred from experiment; IEA electronic annotation

Genes annotated directly (1):
- cysD: enables, EXP PMID:6381643; IEA
